Organism: Homo sapiens
Source: Rat Genome Database disease ontology annotations
Evidence codes: IAGP association of genotype and phenotype

Genes annotated directly (1):
- SEPTIN4 (septin 4): IAGP from ClinVar; IAGP from OMIM

Disease: spermatogenic failure 99
A spermatogenic failure characterized by male infertility due to asthenoteratozoospermia with severely reduced sperm progressive motility, sperm with a thin midpiece, absence of the annulus, and disorganization of the mitochondrial sheath that has material basis in homozygous mutation in the SEPTIN4 gene (603696) on chromosome 17q22.
Identifier: DOID:0070728
Synonyms: SPGF99
Parent terms: is a autosomal recessive disease; is a spermatogenic failure
